phosphatidylinositol metabolic process
Candidozyma auris, Gene Ontology annotations

The chemical reactions and pathways involving phosphatidylinositol, any glycophospholipid in which a sn-glycerol 3-phosphate residue is esterified to the 1-hydroxyl group of 1D-myo-inositol.

Identifier: GO:0046488
Synonyms: phosphatidylinositol metabolism; phosphoinositide metabolic process; phosphoinositide metabolism; PtdIns metabolic process; PtdIns metabolism
Parent terms: is a glycerophospholipid metabolic process
Child terms with annotated genes: phosphatidylinositol dephosphorylation (3)
Aspect: biological process
Evidence codes: IEA electronic annotation

Genes annotated directly: acts upstream of or within, IEA (6):
CJI97_001903, B9J08_001576, B9J08_004734, B9J08_002358, CJI97_001601, B9J08_002181

Further genes annotated to more specific terms (3):
- CJI97_000505
- CJI97_004640
- CJI97_004718
